Gene list: 17449903-Table2
Species: Homo sapiens
Database: Harmonizome dataset GeneSigDB Published Gene Signatures
Study: PMID:17449903
Link: http://genesigdb.org/genesigdb/signaturedetail.jsp?signatureId=17449903-Table2
Set type: PubMedID
Association: gene-PubMedID associations by PubMedID of publication reporting gene signature
Measurement: association by data aggregation

Genes (50):
VDR, BACE1, CNTN4, MEF2C, IL16, LAPTM5, ARHGAP24, CD44, TNIK, LSAMP, FLI1, EPHA3, IL2RG, TBX3, DDR1, TRIM62, MELTF, PDE4B, FYB1, GLS, ABCB5, CPM, MBP, APOD, RHOJ,
DCT, DKK1, THTPA, PCLO, RGS2, GAS6, SNAP25, FBLN5, TCF4, MAF, SMAD7, MEF2A, CCN1, TNFRSF12A, CAMK4, ZFP64, GPM6B, SYNM, PTPDC1, FMN2, TMOD2, BTG2, SLC6A2, GRK3, ELOVL6
